Relations of Homo sapiens EPB41L4A in MSigDB transcription factor motif sets, through Pathway Commons

EPB41L4A has its expression controlled by MYOD1; TCF3.